Structure: dorsal ectoderm anlage
Species: Drosophila melanogaster
Database: Alliance of Genome Resources curated wild-type expression
Identifier: FBbt:00005428
Parent terms: is a developing embryonic structure; is a anlage; part of ectoderm anlage

Genes expressed here (265):
- MESR3: (embryonic stage 4, RNA in situ); (embryonic stage 6, RNA in situ); 1 more
- ftz: (embryonic stage 6, RNA in situ); (embryonic stage 5, RNA in situ); 1 more
- danr: (embryonic stage 6, RNA in situ); (embryonic stage 5, RNA in situ); 1 more
- C15: (embryonic stage 5, RNA in situ); (embryonic stage 4, RNA in situ); 2 more
- Doc2: (embryonic stage 5, RNA in situ); (embryonic stage 6, RNA in situ); 1 more
- Coop: (embryonic stage 4, RNA in situ); (embryonic stage 5, RNA in situ); 1 more
- dpp: (embryonic stage 5, RNA in situ) PMID:12464180
- Ubx: (embryonic stage 6, RNA in situ); (embryonic stage 4, RNA in situ); 1 more
- Cyt-b5 (Cytochrome b5): (embryonic stage 6, RNA in situ); (embryonic stage 4, RNA in situ); 1 more
- Abd-B: (embryonic stage 4, RNA in situ); (embryonic stage 6, RNA in situ); 1 more
- Delta: (embryonic stage 6, RNA in situ); (embryonic stage 4, RNA in situ); 1 more
- CalpA: (embryonic stage 6, RNA in situ); (embryonic stage 4, RNA in situ); 1 more
- CG5346: (embryonic stage 6, RNA in situ); (embryonic stage 4, RNA in situ); 1 more
- srp: (embryonic stage 4, RNA in situ); (embryonic stage 6, RNA in situ); 1 more
- corto: (embryonic stage 6, RNA in situ); (embryonic stage 4, RNA in situ); 1 more
- CG18549: (embryonic stage 5, RNA in situ); (embryonic stage 4, RNA in situ); 1 more
- opa: (embryonic stage 6, RNA in situ); (embryonic stage 4, RNA in situ); 1 more
- btsz: (embryonic stage 4, RNA in situ); (embryonic stage 6, RNA in situ); 1 more
- Lrch: (embryonic stage 6, RNA in situ); (embryonic stage 4, RNA in situ); 1 more
- mfas: (embryonic stage 4, RNA in situ); (embryonic stage 5, RNA in situ); 1 more
- Su(H) (Suppressor of Hairless): (embryonic stage 4, RNA in situ); (embryonic stage 5, RNA in situ); 1 more
- Sarm: (embryonic stage 5, RNA in situ) PMID:12464180; (embryonic stage 5, RNA in situ); 2 more
- Doc1: (embryonic stage 5, RNA in situ); (embryonic stage 4, RNA in situ); 2 more
- CG1620: (embryonic stage 5, RNA in situ); (embryonic stage 4, RNA in situ); 1 more
- Fbxl7: (embryonic stage 4, RNA in situ); (embryonic stage 5, RNA in situ); 1 more
- Mkp3: (embryonic stage 5, RNA in situ); (embryonic stage 4, RNA in situ); 1 more
- CG32026: (embryonic stage 6, RNA in situ); (embryonic stage 5, RNA in situ); 1 more
- knrl: (embryonic stage 4, RNA in situ); (embryonic stage 5, RNA in situ); 1 more
- RNaseX25: (embryonic stage 5, RNA in situ); (embryonic stage 6, RNA in situ); 1 more
- shep: (embryonic stage 4, RNA in situ); (embryonic stage 6, RNA in situ); 1 more
- TP53INP: (embryonic stage 5, RNA in situ); (embryonic stage 4, RNA in situ); 1 more
- CG11696: (embryonic stage 5, RNA in situ); (embryonic stage 4, RNA in situ); 1 more
- mid: (embryonic stage 4, RNA in situ); (embryonic stage 6, RNA in situ); 1 more
- Sema5c: (embryonic stage 5, RNA in situ); (embryonic stage 4, RNA in situ); 1 more
- htl: (embryonic stage 6, RNA in situ); (embryonic stage 5, RNA in situ); 1 more
- Cdk7: (embryonic stage 4, RNA in situ); (embryonic stage 6, RNA in situ); 1 more
- scb: (embryonic stage 5, RNA in situ) PMID:26321638; (embryonic stage 6, RNA in situ) PMID:26321638
- egg: (embryonic stage 5, RNA in situ); (embryonic stage 6, RNA in situ); 1 more
- Nin: (embryonic stage 6, RNA in situ); (embryonic stage 4, RNA in situ); 1 more
- CG8654: (embryonic stage 4, RNA in situ); (embryonic stage 5, RNA in situ); 1 more
- ken: (embryonic stage 4, RNA in situ); (embryonic stage 5, RNA in situ); 1 more
- Nrt: (embryonic stage 6, RNA in situ); (embryonic stage 5, RNA in situ); 1 more
- Blimp-1: (embryonic stage 5, RNA in situ); (embryonic stage 6, RNA in situ); 1 more
- Atg18a: (embryonic stage 6, RNA in situ); (embryonic stage 4, RNA in situ); 1 more
- Kr: (embryonic stage 4, RNA in situ); (embryonic stage 6, RNA in situ); 1 more
- TfIIFalpha: (embryonic stage 4, RNA in situ); (embryonic stage 6, RNA in situ); 1 more
- CG31871: (embryonic stage 4, RNA in situ); (embryonic stage 5, RNA in situ); 1 more
- dlp: (embryonic stage 6, RNA in situ); (embryonic stage 5, RNA in situ); 1 more
- zen2: (embryonic stage 5, RNA in situ); (embryonic stage 4, RNA in situ); 1 more
- lok: (embryonic stage 4, RNA in situ); (embryonic stage 6, RNA in situ); 1 more
- mew: (embryonic stage 6, RNA in situ); (embryonic stage 6, RNA in situ) PMID:26321638; 3 more
- CG3097: (embryonic stage 5, RNA in situ); (embryonic stage 6, RNA in situ); 1 more
- Rac2: (embryonic stage 5, RNA in situ); (embryonic stage 4, RNA in situ); 1 more
- kmr: (embryonic stage 5, RNA in situ); (embryonic stage 4, RNA in situ); 1 more
- Nek2: (embryonic stage 5, RNA in situ); (embryonic stage 6, RNA in situ); 1 more
- tutl: (embryonic stage 5, RNA in situ); (embryonic stage 6, RNA in situ); 1 more
- Ccdc85: (embryonic stage 5, RNA in situ); (embryonic stage 6, RNA in situ); 1 more
- salm: (embryonic stage 6, RNA in situ); (embryonic stage 4, RNA in situ); 1 more
- mas: (embryonic stage 4, RNA in situ); (embryonic stage 5, RNA in situ); 1 more
- brv2: (embryonic stage 5, RNA in situ); (embryonic stage 6, RNA in situ); 1 more
- dan: (embryonic stage 4, RNA in situ); (embryonic stage 6, RNA in situ); 1 more
- Socs36E: (embryonic stage 6, RNA in situ); (embryonic stage 4, RNA in situ); 1 more
- Akap200: (embryonic stage 6, RNA in situ); (embryonic stage 4, RNA in situ); 1 more
- phtm: (embryonic stage 4, RNA in situ); (embryonic stage 6, RNA in situ); 1 more
- MFS14: (embryonic stage 6, RNA in situ); (embryonic stage 4, RNA in situ); 1 more
- Calx: (embryonic stage 5, RNA in situ); (embryonic stage 4, RNA in situ); 1 more
- tsh: (embryonic stage 6, RNA in situ); (embryonic stage 5, RNA in situ); 1 more
- neur: (embryonic stage 6, RNA in situ); (embryonic stage 5, RNA in situ); 1 more
- Naa40: (embryonic stage 5, RNA in situ); (embryonic stage 4, RNA in situ); 1 more
- dve: (embryonic stage 6, RNA in situ); (embryonic stage 4, RNA in situ); 1 more
- CG5888: (embryonic stage 5, RNA in situ); (embryonic stage 6, RNA in situ); 1 more
- Elba2 (Early boundary activity 2): (embryonic stage 4, RNA in situ); (embryonic stage 6, RNA in situ); 1 more
- RapGAP1: (embryonic stage 5, RNA in situ); (embryonic stage 6, RNA in situ); 1 more
- tkv (thickveins): (embryonic stage 5, RNA in situ); (embryonic stage 4, RNA in situ); 1 more
- prd: (embryonic stage 6, RNA in situ); (embryonic stage 4, RNA in situ); 1 more
- ci: (embryonic stage 4, RNA in situ); (embryonic stage 5, RNA in situ); 1 more
- Dus2: (embryonic stage 5, RNA in situ); (embryonic stage 6, RNA in situ); 1 more
- rst: (embryonic stage 6, RNA in situ); (embryonic stage 4, RNA in situ); 1 more
- slp1: (embryonic stage 6, RNA in situ); (embryonic stage 5, RNA in situ); 1 more
- gt: (embryonic stage 6, RNA in situ); (embryonic stage 4, RNA in situ); 1 more
- aay (astray): (embryonic stage 5, RNA in situ); (embryonic stage 6, RNA in situ); 1 more
- boi: (embryonic stage 6, RNA in situ); (embryonic stage 5, RNA in situ); 1 more
- CG12420: (embryonic stage 6, RNA in situ); (embryonic stage 5, RNA in situ); 1 more
- eIF3j: (embryonic stage 4, RNA in situ); (embryonic stage 5, RNA in situ); 1 more
- CG13360: (embryonic stage 6, RNA in situ); (embryonic stage 4, RNA in situ); 1 more
- drongo: (embryonic stage 6, RNA in situ); (embryonic stage 5, RNA in situ); 1 more
- CG10479: (embryonic stage 4, RNA in situ); (embryonic stage 6, RNA in situ); 1 more
- Lac: (embryonic stage 5, RNA in situ); (embryonic stage 6, RNA in situ); 1 more
- rho: (embryonic stage 5, RNA in situ); (embryonic stage 6, RNA in situ); 1 more
- Pepck1: (embryonic stage 4, RNA in situ); (embryonic stage 6, RNA in situ); 1 more
- ImpL2: (embryonic stage 4, RNA in situ); (embryonic stage 5, RNA in situ); 1 more
- bmm: (embryonic stage 6, RNA in situ); (embryonic stage 4, RNA in situ); 1 more
- CG10979: (embryonic stage 6, RNA in situ); (embryonic stage 4, RNA in situ); 1 more
- scw: (embryonic stage 5, RNA in situ); (embryonic stage 4, RNA in situ); 1 more
- RanGAP: (embryonic stage 4, RNA in situ); (embryonic stage 5, RNA in situ); 1 more
- geko: (embryonic stage 5, RNA in situ); (embryonic stage 6, RNA in situ); 1 more
- vls: (embryonic stage 5, RNA in situ); (embryonic stage 6, RNA in situ); 1 more
- mtd: (embryonic stage 6, RNA in situ); (embryonic stage 5, RNA in situ); 1 more
- peb (pebbled): (embryonic stage 6, RNA in situ); (embryonic stage 4, RNA in situ); 1 more
- Tmhs: (embryonic stage 5, RNA in situ); (embryonic stage 6, RNA in situ); 1 more
- scat: (embryonic stage 5, RNA in situ); (embryonic stage 4, RNA in situ); 1 more
- E5: (embryonic stage 5, RNA in situ); (embryonic stage 4, RNA in situ); 1 more
- ush: (embryonic stage 6, RNA in situ); (embryonic stage 6, RNA in situ) PMID:11703946; 2 more
- Vajk1 (Vajk1): (embryonic stage 6, RNA in situ) PMID:28860209; (embryonic stage 6, transcript expression) PMID:28860209
- dpn: (embryonic stage 6, RNA in situ); (embryonic stage 5, RNA in situ); 1 more
- Cyp6d5: (embryonic stage 4, RNA in situ); (embryonic stage 6, RNA in situ); 1 more
- CG14657 (uncharacterized protein): (embryonic stage 4, RNA in situ); (embryonic stage 6, RNA in situ); 1 more
- CenB1A: (embryonic stage 6, RNA in situ); (embryonic stage 5, RNA in situ); 1 more
- RalGPS: (embryonic stage 6, RNA in situ); (embryonic stage 5, RNA in situ); 1 more
- CG32982: (embryonic stage 6, RNA in situ); (embryonic stage 5, RNA in situ); 1 more
- emc: (embryonic stage 5, RNA in situ); (embryonic stage 6, RNA in situ); 1 more
- Ilp4: (embryonic stage 6, RNA in situ); (embryonic stage 4, RNA in situ); 1 more
- Cpr49Ac: (embryonic stage 5, RNA in situ); (embryonic stage 4, RNA in situ); 1 more
- nod: (embryonic stage 6, RNA in situ); (embryonic stage 5, RNA in situ); 1 more
- odd: (embryonic stage 5, RNA in situ); (embryonic stage 6, RNA in situ); 1 more
- Atet (ABC transporter expressed in trachea): (embryonic stage 5, RNA in situ); (embryonic stage 6, RNA in situ); 1 more
- Septin5 (Septin 5): (embryonic stage 4, RNA in situ); (embryonic stage 6, RNA in situ); 1 more
- Ptr: (embryonic stage 5, RNA in situ); (embryonic stage 4, RNA in situ); 1 more
- veil: (embryonic stage 6, RNA in situ); (embryonic stage 4, RNA in situ); 1 more
- Sirt4 (Sirtuin 4): (embryonic stage 5, RNA in situ); (embryonic stage 4, RNA in situ); 1 more
- jbug (jitterbug): (embryonic stage 4, RNA in situ); (embryonic stage 6, RNA in situ); 1 more
- eve: (embryonic stage 4, RNA in situ); (embryonic stage 6, RNA in situ); 1 more
- nub: (embryonic stage 5, RNA in situ); (embryonic stage 6, RNA in situ); 1 more
- MsrA: (embryonic stage 6, RNA in situ); (embryonic stage 5, RNA in situ); 1 more
- for: (embryonic stage 6, RNA in situ); (embryonic stage 5, RNA in situ); 1 more
- amos: (embryonic stage 4, RNA in situ); (embryonic stage 5, RNA in situ); 1 more
- Lmx1a: (embryonic stage 6, RNA in situ); (embryonic stage 4, RNA in situ); 1 more
- bun: (embryonic stage 6, RNA in situ); (embryonic stage 5, RNA in situ); 1 more
- Sulf1: (embryonic stage 6, RNA in situ); (embryonic stage 5, RNA in situ); 1 more
- exd: (embryonic stage 5, RNA in situ); (embryonic stage 4, RNA in situ); 1 more
- ASPP: (embryonic stage 4, RNA in situ); (embryonic stage 5, RNA in situ); 1 more
- btd: (embryonic stage 4, RNA in situ); (embryonic stage 6, RNA in situ); 1 more
- CG4702: (embryonic stage 4, RNA in situ); (embryonic stage 5, RNA in situ); 1 more
- Mhcl: (embryonic stage 4, RNA in situ); (embryonic stage 5, RNA in situ); 1 more
- Btk: (embryonic stage 4, RNA in situ); (embryonic stage 6, RNA in situ); 1 more
- brat: (embryonic stage 4, RNA in situ); (embryonic stage 5, RNA in situ); 1 more
- tld (tolloid): (embryonic stage 6, RNA in situ); (embryonic stage 5, RNA in situ); 1 more
- hth: (embryonic stage 6, RNA in situ); (embryonic stage 4, RNA in situ); 1 more
- tara: (embryonic stage 4, RNA in situ); (embryonic stage 6, RNA in situ); 1 more
- fj: (embryonic stage 6, RNA in situ); (embryonic stage 4, RNA in situ); 1 more
- Ppa: (embryonic stage 4, RNA in situ); (embryonic stage 5, RNA in situ); 1 more
- Trim9: (embryonic stage 4, RNA in situ); (embryonic stage 6, RNA in situ); 1 more
- pnr: (embryonic stage 6, RNA in situ); (embryonic stage 5, RNA in situ); 1 more
- en: (embryonic stage 5, RNA in situ); (embryonic stage 6, RNA in situ); 1 more
- chn: (embryonic stage 4, RNA in situ); (embryonic stage 6, RNA in situ); 1 more
- esg: (embryonic stage 6, RNA in situ); (embryonic stage 5, RNA in situ); 1 more
- exex: (embryonic stage 5, RNA in situ); (embryonic stage 6, RNA in situ); 1 more
- CG13784: (embryonic stage 4, RNA in situ); (embryonic stage 6, RNA in situ); 1 more
- path: (embryonic stage 6, RNA in situ); (embryonic stage 5, RNA in situ); 1 more
- CG2162: (embryonic stage 6, RNA in situ); (embryonic stage 5, RNA in situ); 1 more
- hid: (embryonic stage 5, RNA in situ); (embryonic stage 6, RNA in situ); 1 more
- chrb: (embryonic stage 4, RNA in situ); (embryonic stage 6, RNA in situ); 1 more
- prage: (embryonic stage 5, RNA in situ); (embryonic stage 6, RNA in situ); 1 more
- ich: (embryonic stage 6, RNA in situ); (embryonic stage 5, RNA in situ); 1 more
- wg: (embryonic stage 5, RNA in situ); (embryonic stage 6, RNA in situ); 1 more
- Dr: (embryonic stage 6, RNA in situ); (embryonic stage 5, RNA in situ); 1 more
- Mipp1: (embryonic stage 6, RNA in situ); (embryonic stage 5, RNA in situ); 1 more
- babos: (embryonic stage 6, RNA in situ); (embryonic stage 4, RNA in situ); 1 more
- numb: (embryonic stage 6, RNA in situ); (embryonic stage 5, RNA in situ); 1 more
- tmod: (embryonic stage 6, RNA in situ); (embryonic stage 4, RNA in situ); 1 more
- zen: (embryonic stage 6, RNA in situ); (embryonic stage 4, RNA in situ); 1 more
- Sodh1: (embryonic stage 6, RNA in situ); (embryonic stage 5, RNA in situ); 1 more
- bnb: (embryonic stage 6, RNA in situ); (embryonic stage 5, RNA in situ); 1 more
- BNIP3: (embryonic stage 6, RNA in situ); (embryonic stage 5, RNA in situ); 1 more
- EloA: (embryonic stage 6, RNA in situ); (embryonic stage 5, RNA in situ); 1 more
- mspo: (embryonic stage 4, RNA in situ); (embryonic stage 6, RNA in situ); 1 more
- Pino: (embryonic stage 5, RNA in situ); (embryonic stage 6, RNA in situ); 1 more
- phu: (embryonic stage 5, RNA in situ); (embryonic stage 4, RNA in situ); 1 more
- Ctps: (embryonic stage 5, RNA in situ); (embryonic stage 4, RNA in situ); 1 more
- tipE: (embryonic stage 6, RNA in situ); (embryonic stage 5, RNA in situ); 1 more
- grnd: (embryonic stage 4, RNA in situ); (embryonic stage 5, RNA in situ); 1 more
- CycT (Cyclin T): (embryonic stage 5, RNA in situ); (embryonic stage 4, RNA in situ); 1 more
- GluRIA: (embryonic stage 4, RNA in situ); (embryonic stage 6, RNA in situ); 1 more
- Ect3: (embryonic stage 5, RNA in situ); (embryonic stage 5, RNA in situ) PMID:12464180; 2 more
- hb: (embryonic stage 6, RNA in situ); (embryonic stage 5, RNA in situ); 1 more
- DnaJ-1: (embryonic stage 6, RNA in situ); (embryonic stage 5, RNA in situ); 1 more
- Nepl4: (embryonic stage 6, RNA in situ); (embryonic stage 4, RNA in situ); 1 more
- link: (embryonic stage 6, RNA in situ); (embryonic stage 4, RNA in situ); 1 more
- kni: (embryonic stage 6, RNA in situ); (embryonic stage 4, RNA in situ); 1 more
- inv: (embryonic stage 6, RNA in situ); (embryonic stage 4, RNA in situ); 1 more
- pdm2: (embryonic stage 4, RNA in situ); (embryonic stage 5, RNA in situ); 1 more
- Ama: (embryonic stage 5, RNA in situ); (embryonic stage 6, RNA in situ); 1 more
- comm: (embryonic stage 4, RNA in situ); (embryonic stage 5, RNA in situ); 1 more
- Neu2: (embryonic stage 5, RNA in situ); (embryonic stage 4, RNA in situ); 1 more
- drm: (embryonic stage 6, RNA in situ); (embryonic stage 5, RNA in situ); 1 more
- 5-HT2A: (embryonic stage 5, RNA in situ); (embryonic stage 6, RNA in situ); 1 more
- fz2: (embryonic stage 6, RNA in situ); (embryonic stage 5, RNA in situ); 1 more
- toc: (embryonic stage 5, RNA in situ); (embryonic stage 6, RNA in situ); 1 more
- halo: (embryonic stage 5, RNA in situ); (embryonic stage 6, RNA in situ); 1 more
- CycE: (embryonic stage 5, RNA in situ); (embryonic stage 6, RNA in situ); 1 more
- CG8668: (embryonic stage 6, RNA in situ); (embryonic stage 4, RNA in situ); 1 more
- Glut4EF (Glucose transporter 4 enhancer factor): (embryonic stage 4, RNA in situ); (embryonic stage 5, RNA in situ); 1 more
- ara: (embryonic stage 4, RNA in situ); (embryonic stage 6, RNA in situ); 1 more
- CG8066: (embryonic stage 6, RNA in situ); (embryonic stage 4, RNA in situ); 1 more
- nuf: (embryonic stage 5, RNA in situ); (embryonic stage 4, RNA in situ); 1 more
- pyd3 (pyd3): (embryonic stage 5, RNA in situ); (embryonic stage 4, RNA in situ); 1 more
- RhoGEF3: (embryonic stage 5, RNA in situ); (embryonic stage 6, RNA in situ); 1 more
- Gbs-70E: (embryonic stage 4, RNA in situ); (embryonic stage 6, RNA in situ); 1 more
- nAChRalpha2: (embryonic stage 4, RNA in situ); (embryonic stage 5, RNA in situ); 1 more
- Ip6k: (embryonic stage 6, RNA in situ); (embryonic stage 4, RNA in situ); 1 more
- Scr: (embryonic stage 6, RNA in situ); (embryonic stage 4, RNA in situ); 1 more
- egr: (embryonic stage 4, RNA in situ); (embryonic stage 6, RNA in situ); 2 more
- CG8312: (embryonic stage 4, RNA in situ); (embryonic stage 6, RNA in situ); 1 more
- cad: (embryonic stage 6, RNA in situ); (embryonic stage 4, RNA in situ); 1 more
- tup: (embryonic stage 5, RNA in situ); (embryonic stage 6, RNA in situ); 1 more
- Gpo1: (embryonic stage 5, RNA in situ); (embryonic stage 4, RNA in situ); 1 more
- vvl: (embryonic stage 4, RNA in situ); (embryonic stage 6, RNA in situ); 1 more
- slp2: (embryonic stage 6, RNA in situ); (embryonic stage 4, RNA in situ); 1 more
- gsb (gooseberry): (embryonic stage 6, RNA in situ); (embryonic stage 5, RNA in situ); 1 more
- smash: (embryonic stage 5, RNA in situ); (embryonic stage 4, RNA in situ); 1 more
- bou: (embryonic stage 4, RNA in situ); (embryonic stage 6, RNA in situ); 1 more
- Alh: (embryonic stage 4, RNA in situ); (embryonic stage 5, RNA in situ); 1 more
- CG13653: (embryonic stage 5, RNA in situ); (embryonic stage 4, RNA in situ); 1 more
- net: (embryonic stage 5, RNA in situ); (embryonic stage 6, RNA in situ); 1 more
- seq: (embryonic stage 6, RNA in situ); (embryonic stage 4, RNA in situ); 1 more
- pxb: (embryonic stage 6, RNA in situ); (embryonic stage 4, RNA in situ); 1 more
- sprt: (embryonic stage 5, RNA in situ); (embryonic stage 4, RNA in situ); 1 more
- Piezo: (embryonic stage 4, RNA in situ); (embryonic stage 6, RNA in situ); 1 more
- D: (embryonic stage 5, RNA in situ); (embryonic stage 6, RNA in situ); 1 more
- hbn: (embryonic stage 4, RNA in situ); (embryonic stage 6, RNA in situ); 1 more
- Ttd14: (embryonic stage 6, RNA in situ); (embryonic stage 4, RNA in situ); 1 more
- CG8960 (uncharacterized protein): (embryonic stage 4, RNA in situ); (embryonic stage 6, RNA in situ); 1 more
- Doc3: (embryonic stage 4, RNA in situ); (embryonic stage 5, RNA in situ); 1 more
- grn: (embryonic stage 5, RNA in situ); (embryonic stage 6, RNA in situ); 1 more
- CG5002 (uncharacterized protein): (embryonic stage 6, RNA in situ); (embryonic stage 5, RNA in situ); 1 more
- NimC4: (embryonic stage 5, RNA in situ); (embryonic stage 6, RNA in situ); 1 more
- CG6885 (uncharacterized protein): (embryonic stage 5, RNA in situ); (embryonic stage 4, RNA in situ); 1 more
- Dfd: (embryonic stage 5, RNA in situ); (embryonic stage 4, RNA in situ); 1 more
- comm2: (embryonic stage 6, RNA in situ); (embryonic stage 4, RNA in situ); 1 more
- hry: (embryonic stage 4, RNA in situ); (embryonic stage 6, RNA in situ); 1 more
- p130CAS: (embryonic stage 5, RNA in situ); (embryonic stage 4, RNA in situ); 1 more
- tok: (embryonic stage 5, RNA in situ); (embryonic stage 4, RNA in situ); 1 more
- run: (embryonic stage 4, RNA in situ); (embryonic stage 6, RNA in situ); 1 more
- Esp: (embryonic stage 6, RNA in situ); (embryonic stage 4, RNA in situ); 1 more
- siz: (embryonic stage 5, RNA in situ); (embryonic stage 6, RNA in situ); 1 more
- brwl: (embryonic stage 5, RNA in situ); (embryonic stage 4, RNA in situ); 1 more
- CG13894: (embryonic stage 4, RNA in situ); (embryonic stage 5, RNA in situ); 1 more
- D2hgdh: (embryonic stage 4, RNA in situ); (embryonic stage 6, RNA in situ); 1 more
- ND-15: (embryonic stage 5, RNA in situ); (embryonic stage 4, RNA in situ); 1 more
- CG6398: (embryonic stage 5, RNA in situ); (embryonic stage 4, RNA in situ); 1 more
- phyl: (embryonic stage 5, RNA in situ); (embryonic stage 4, RNA in situ); 1 more
- CG7800: (embryonic stage 6, RNA in situ); (embryonic stage 4, RNA in situ); 1 more
- Shrm: (embryonic stage 5, RNA in situ); (embryonic stage 6, RNA in situ); 1 more
- shn: (embryonic stage 5, RNA in situ); (embryonic stage 4, RNA in situ); 1 more
- Tsp: (embryonic stage 5, RNA in situ); (embryonic stage 6, RNA in situ); 1 more
- CG2915: (embryonic stage 4, RNA in situ); (embryonic stage 5, RNA in situ); 1 more
- CG45071 (uncharacterized protein): (embryonic stage 6, RNA in situ); (embryonic stage 5, RNA in situ); 1 more
- kel (kelch): (embryonic stage 5, RNA in situ); (embryonic stage 4, RNA in situ); 1 more
- CG14427: (embryonic stage 5, RNA in situ); (embryonic stage 6, RNA in situ); 1 more
- lov: (embryonic stage 4, RNA in situ); (embryonic stage 6, RNA in situ); 1 more
- bnl: (embryonic stage 6, RNA in situ); (embryonic stage 5, RNA in situ); 1 more
- bbg: (embryonic stage 6, RNA in situ); (embryonic stage 4, RNA in situ); 1 more
- yellow-e3: (embryonic stage 4, RNA in situ); (embryonic stage 5, RNA in situ); 1 more
- Pfrx: (embryonic stage 5, RNA in situ); (embryonic stage 6, RNA in situ); 1 more
- mira: (embryonic stage 6, RNA in situ); (embryonic stage 4, RNA in situ); 1 more
- Ance: (embryonic stage 4, RNA in situ); (embryonic stage 5, RNA in situ); 1 more
- grh: (embryonic stage 5, RNA in situ); (embryonic stage 4, RNA in situ); 1 more
- Sry-beta: (embryonic stage 6, RNA in situ); (embryonic stage 4, RNA in situ); 1 more
- Egfr: (embryonic stage 6, RNA in situ); (embryonic stage 5, RNA in situ); 1 more
- sob: (embryonic stage 6, RNA in situ); (embryonic stage 4, RNA in situ); 1 more
- Antp: (embryonic stage 5, RNA in situ); (embryonic stage 4, RNA in situ); 1 more
- CG10283: (embryonic stage 6, RNA in situ); (embryonic stage 4, RNA in situ); 1 more
- Svil: (embryonic stage 4, RNA in situ); (embryonic stage 5, RNA in situ); 1 more
- CG5532: (embryonic stage 4, RNA in situ); (embryonic stage 6, RNA in situ); 1 more
- CG6983: (embryonic stage 4, RNA in situ); (embryonic stage 6, RNA in situ); 1 more
